GO term: fever generation
Species: Mus musculus
Database: Gene Ontology annotations
Description: The heat generation process that results in a rise in body temperature above the normal, often as a response to infection.
Identifier: GO:0001660
Parent terms: is a acute-phase response; is a heat generation
Aspect: biological process
Evidence codes: IDA direct assay; IMP mutant phenotype; ISO sequence orthology

Genes annotated directly (3):
- Ptger3 (prostaglandin E receptor 3 (subtype EP3)): acts upstream of or within, IDA PMID:9751056; IMP PMID:9751056
- Il1rn (interleukin 1 receptor antagonist): involved in, ISO
- Trpv1 (transient receptor potential cation channel, subfamily V, member 1): acts upstream of or within, IMP PMID:15763167
